Organism: Homo sapiens
Source: Harmonizome dataset DisGeNET Gene-Disease Associations
Set type: disease
Association: gene-disease associations curated from genetic association studies
Measurement: genetic association by data aggregation from genome-wide association and other genetic association studies

Genes (35):
ABCB11, ADAM17, CCL5, CCR2, CEACAM5, CPT1A, CYP7A1, FAS, FGF19, GPT, HAVCR2, HMOX1, IFNG, IL10, IL13, IL17A, IL1B, IL23A, IL6, KRT18, LBP, MRC1, NFKB1, NFKBIA, NLRP3,
NR0B2, NR1H4, PPARA, PROS1, SLC10A1, SPP1, SREBF1, TNF, TNFRSF1A, TNFRSF1B

Gene list: Acute Alcoholic Liver Disease
Link: https://www.disgenet.org/browser/0/1/0/C0001306
